isolated elevated serum creatine phosphokinase levels
Rattus norvegicus, Rat Genome Database disease ontology annotations

An inherited metabolic disorder characterized by elevated serum creatine kinase levels in the absence of muscle weakness or other symptoms that has material basis in in some cases in heterozygous mutation in the CAV3 gene on chromosome 3p25.3.

Identifier: DOID:0111338
Synonyms: CPK, ELEVATED SERUM; Creatine Phosphokinase, Elevated Serum; idiopathic hyperCKemia; isolated hyperCKemia
Parent terms: is a autosomal dominant disease; is a inherited metabolic disorder
Evidence codes: ISO sequence orthology

Genes annotated directly (9):
- Shank3 (SH3 and multiple ankyrin repeat domains 3): ISO from ClinVar PMID:25741868
- Enpp1 (ectonucleotide pyrophosphatase/phosphodiesterase 1): ISO from ClinVar PMID:25741868
- Lmna (lamin A/C): ISO from ClinVar PMID:25256213
- Ano5 (anoctamin 5): ISO PMID:23055322
- Lama2 (laminin subunit alpha 2): ISO from ClinVar PMID:18700894
- Cav3 (caveolin 3): ISO from OMIM
- Ryr1 (ryanodine receptor 1): ISO from ClinVar PMID:24195946
- Tor1aip1 (torsin 1A interacting protein 1): ISO from ClinVar PMID:25741868
- Opa1 (OPA1, mitochondrial dynamin like GTPase): ISO from ClinVar PMID:12036970
